CDK19 (Homo sapiens): relations recorded in curated interaction databases

CDK19 interacts with ACAD11 (BioGRID) [PMID 24981860]; APOD (IntAct/BioGRID) [PMID 23602568]; AZGP1 (IntAct/BioGRID) [PMID 23602568]; BCL6 (BioGRID) [PMID 22668559]; BIRC8 (BioGRID) [PMID 28514442, 33961781]; CCNC (IntAct/DIP/BioGRID) [PMID 19047373, 23602568, 23746844, 24981860, 25344755, 26186194 and 4 more]; CCT2 (IntAct) [PMID 19047373]; CCT3 (IntAct) [PMID 19047373]; CCT4 (IntAct) [PMID 19047373]; CCT5 (IntAct) [PMID 19047373]; CCT6A (IntAct) [PMID 19047373]; CCT7 (IntAct) [PMID 19047373]; CCT8 (IntAct) [PMID 19047373]; CDC37 (IntAct/BioGRID) [PMID 32707033]; CDK3 (DIP) [PMID 25344755]; CDK7 (IntAct/DIP) [PMID 16327805]; CDK8 (IntAct/DIP/BioGRID) [PMID 15175163, 19047373, 24981860, 25344755, 26186194, 28514442 and 2 more]; CDK9 (IntAct) [PMID 23746844]; CLU (IntAct/BioGRID) [PMID 23602568]; COMMD4 (BioGRID) [PMID 22939629]; CTCF (BioGRID) [PMID 22939629]; CUTA (BioGRID) [PMID 22939629]; CYRIB (BioGRID) [PMID 26186194, 28514442, 33961781]; DNAJC12 (BioGRID) [PMID 33961781]; EIF3F (HPRD) [PMID 12446680].
CDK19 interacts with ERC1 (IntAct/BioGRID) [PMID 23602568, 32707033]; ESR2 (BioGRID) [PMID 29509190]; FBXL19 (BioGRID) [PMID 33961781]; FKBP15 (BioGRID) [PMID 22939629]; GCN1 (IntAct) [PMID 19047373]; GNAQ (BioGRID) [PMID 22939629]; GPN1 (BioGRID) [PMID 22939629]; HNRNPL (BioGRID) [PMID 28611215]; IGFBP6 (BioGRID) [PMID 28514442, 33961781]; LSM14A (IntAct/BioGRID) [PMID 32707033]; LZIC (BioGRID) [PMID 28514442]; MAPK8 (IntAct/BioGRID) [PMID 32707033]; MASP1 (BioGRID) [PMID 23602568]; MAU2 (BioGRID) [PMID 31010829]; MCM2 (IntAct/BioGRID) [PMID 32707033]; MCM3 (IntAct/BioGRID) [PMID 32707033]; MCM4 (IntAct/BioGRID) [PMID 32707033]; MED1 (IntAct/BioGRID) [PMID 15175163, 20133760, 22939629, 23602568, 24981860, 26186194 and 3 more]; MED10 (IntAct/BioGRID) [PMID 15175163, 23602568, 24981860, 26186194, 28514442, 33961781]; MED11 (IntAct/BioGRID) [PMID 15175163, 23602568, 24981860, 33961781, 35271311]; MED12 (IntAct/BioGRID) [PMID 15175163, 19047373, 20133760, 23602568, 23746844, 23749998 and 7 more]; MED12L (IntAct/BioGRID) [PMID 24981860, 26186194, 28514442, 32707033, 33961781]; MED13 (IntAct/BioGRID) [PMID 15175163, 19047373, 23602568, 23746844, 24981860, 26186194 and 3 more]; MED13L (IntAct/BioGRID) [PMID 15175163, 23602568, 24981860, 26186194, 28514442, 32707033 and 1 more]; MED14 (IntAct/BioGRID) [PMID 15175163, 19047373, 23602568, 24981860, 26186194, 28514442 and 3 more].
CDK19 interacts with MED15 (IntAct/BioGRID) [PMID 15175163, 23602568, 23749998, 24981860, 26186194, 32707033 and 1 more]; MED16 (IntAct/BioGRID) [PMID 15175163, 22939629, 23602568, 24981860, 26186194, 28514442 and 2 more]; MED17 (IntAct/BioGRID) [PMID 15175163, 23602568, 23749998, 24981860, 26186194, 28514442 and 2 more]; MED18 (IntAct/BioGRID) [PMID 15175163, 22939629, 23602568, 24981860, 28514442, 33961781]; MED19 (IntAct/BioGRID) [PMID 15175163, 21729782, 23563140, 24981860, 26186194, 28514442 and 3 more]; MED20 (IntAct/BioGRID) [PMID 15175163, 23602568, 24981860, 26186194, 28514442, 32707033 and 1 more]; MED21 (IntAct/BioGRID) [PMID 15175163, 23602568, 24981860, 28514442, 33961781, 35271311]; MED22 (IntAct/BioGRID) [PMID 15175163, 23602568, 24981860, 26186194, 28514442, 32707033 and 1 more]; MED23 (IntAct/BioGRID) [PMID 15175163, 23602568, 24981860, 26186194, 28514442, 32707033 and 1 more]; MED24 (IntAct/BioGRID) [PMID 15175163, 19047373, 23602568, 24981860, 26186194, 26344197 and 3 more]; MED25 (IntAct/BioGRID) [PMID 32707033, 33961781]; MED26 (IntAct/BioGRID) [PMID 15175163, 21729782, 23746844, 24981860]; MED27 (IntAct/BioGRID) [PMID 15175163, 23602568, 24981860, 26186194, 28514442, 32707033 and 1 more]; MED28 (IntAct/BioGRID) [PMID 15175163, 20133760, 23602568, 24981860, 26186194, 28514442 and 2 more]; MED29 (IntAct/BioGRID) [PMID 15175163, 23602568, 24981860, 26186194, 28514442, 32707033 and 1 more]; MED30 (IntAct/BioGRID) [PMID 15175163, 23602568, 24981860, 26186194, 28514442, 33961781]; MED31 (IntAct/BioGRID) [PMID 15175163, 23602568, 24981860, 26186194, 28514442, 32707033 and 2 more]; MED4 (IntAct/BioGRID) [PMID 15175163, 23602568, 24981860, 26186194, 28514442, 32707033 and 2 more]; MED6 (IntAct/BioGRID) [PMID 15175163, 23602568, 24981860, 26186194, 26344197, 28514442 and 2 more]; MED7 (IntAct/BioGRID) [PMID 15175163, 23602568, 24981860, 26186194, 28514442, 32707033 and 1 more]; MED8 (IntAct/BioGRID) [PMID 15175163, 23602568, 24981860, 26186194, 26344197, 28514442 and 2 more]; MED9 (IntAct/BioGRID) [PMID 15175163, 22939629, 23602568, 24981860, 26186194, 28514442 and 3 more]; MRPS31 (BioGRID) [PMID 26186194, 28514442, 33961781]; MTBP (IntAct/BioGRID) [PMID 30695077, 32707033]; MYCBPAP (IntAct/BioGRID) [PMID 17353931].
CDK19 interacts with MYEF2 (BioGRID) [PMID 22939629]; NCAPD2 (IntAct/BioGRID) [PMID 32707033]; NIFK (BioGRID) [PMID 22939629]; PBXIP1 (BioGRID) [PMID 33961781]; PIP (IntAct/BioGRID) [PMID 23602568]; POLR2A (BioGRID) [PMID 24981860]; POLR2B (BioGRID) [PMID 24981860]; POLR2C (BioGRID) [PMID 24981860]; POLR2E (BioGRID) [PMID 24981860]; POLR2G (BioGRID) [PMID 24981860]; POLR2H (BioGRID) [PMID 24981860]; POLR2I (BioGRID) [PMID 24981860]; PRKDC (IntAct) [PMID 19047373]; PRMT5 (BioGRID) [PMID 23749998]; RB1CC1 (IntAct/BioGRID) [PMID 17353931]; RNPC3 (BioGRID) [PMID 22939629]; RPAP2 (BioGRID) [PMID 24981860]; SMARCA4 (BioGRID) [PMID 22668559]; SRSF7 (BioGRID/HPRD) [PMID 12501247]; STK38 (BioGRID) [PMID 23749998]; SUZ12 (BioGRID) [PMID 22668559]; TCP1 (IntAct) [PMID 19047373]; TP53BP1 (IntAct/BioGRID) [PMID 29656893]; WDR77 (BioGRID) [PMID 23749998]; ZC3H13 (BioGRID) [PMID 20133760].
CDK19 is in a complex with CCNC (IntAct/CORUM) [PMID 14681455, 15175163, 22117896, 23563140]; CDK8 (CORUM) [PMID 15175163]; MED1 (CORUM) [PMID 15175163]; MED10 (CORUM) [PMID 15175163]; MED11 (CORUM) [PMID 15175163]; MED12 (IntAct/CORUM) [PMID 14681455, 15175163, 22117896, 23563140]; MED13 (IntAct/CORUM) [PMID 14681455, 15175163, 22117896, 23563140]; MED13L (CORUM) [PMID 15175163]; MED14 (CORUM) [PMID 15175163]; MED15 (CORUM) [PMID 15175163]; MED16 (CORUM) [PMID 15175163]; MED17 (CORUM) [PMID 15175163]; MED18 (CORUM) [PMID 15175163]; MED19 (CORUM) [PMID 15175163]; MED20 (CORUM) [PMID 15175163]; MED21 (CORUM) [PMID 15175163]; MED22 (CORUM) [PMID 15175163]; MED23 (CORUM) [PMID 15175163]; MED24 (CORUM) [PMID 15175163]; MED25 (CORUM) [PMID 15175163]; MED26 (CORUM) [PMID 15175163]; MED27 (CORUM) [PMID 15175163]; MED28 (CORUM) [PMID 15175163]; MED29 (CORUM) [PMID 15175163]; MED30 (CORUM) [PMID 15175163].
CDK19 is in a complex with MED31 (CORUM) [PMID 15175163]; MED4 (CORUM) [PMID 15175163]; MED6 (CORUM) [PMID 15175163]; MED7 (CORUM) [PMID 15175163]; MED8 (CORUM) [PMID 15175163]; MED9 (CORUM) [PMID 15175163].